Organism: Candida dubliniensis CD36
Source: Gene Ontology annotations
Aspect: molecular function
Evidence codes: IEA electronic annotation

Genes annotated directly: enables, IEA (4):
- ALI1 (Ali1p)
- CD36_35150 (uncharacterized protein)
- FESUR1 (Fesur1p)
- NDH51 (Ndh51p)

GO term: NADH dehydrogenase (ubiquinone) activity
Catalysis of the reaction: NADH + ubiquinone + 5 H+(in) = NAD+ + ubiquinol + 4 H+(out).
Identifier: GO:0008137
Synonyms: ubiquinone reductase activity
Parent terms: is a NADH dehydrogenase activity; is a electron transfer activity; is a proton transmembrane transporter activity; is a oxidoreduction-driven active transmembrane transporter activity; is a oxidoreductase activity, acting on NAD(P)H, quinone or similar compound as acceptor; is a active monoatomic ion transmembrane transporter activity
